Organism: Homo sapiens
Source: Harmonizome dataset Sanger Dependency Map Cancer Cell Line Proteomics
Set type: cell line
Association: gene-cell line associations by differential expression of genes across cell lines
Measurement: protein expression by mass spectrometry

Higher abundance (100):
ACAT1, AKR1C3, AKR1D1, ANKRD13A, ASNS, ASS1, CDC6, CDK18, CLPP, CMAS, COG3, CPM, CPSF7, CSDE1, CTSC, DENND2A, DGKE, DLAT, DLD, ECI1, EI24, EIF2B5, EPHX1, ERBB2, EVC2,
EXOC8, FBL, FECH, FOXA1, G6PD, GDA, GNPNAT1, GPN1, GRB7, GSR, HAX1, HECTD1, HSD17B10, HYDIN, IARS2, LIG3, LOC646626, MAFG, MARS2, MDH2, ME1, METAP1, MGST1, MIA2, MIEN1,
MIPEP, MTHFD1L, MTHFD2, MYO19, MYO1E, NDUFA1, NHERF2, NKRF, NRAS, NSD1, NUDT19, PAX9, PDHX, PDZD11, PHC2, PI4KB, PIP4P1, PITRM1, PNKP, PNPT1, POLR1C, PPA2, PYCR2, RABGAP1, RAF1,
RBM45, RPS19P3, RTL1, SCAP, SLC3A2, SLC4A2, SLC7A1, SP3, SPTBN2, SRXN1, STARD3, STARD9, SUCLA2, TADA2B, TALDO1, TMEM192, TMX1, TOMM22, TRIM33, TRMT11, TXNRD1, UBN2, UGDH, VWA8, ZC3H18

Lower abundance (99):
STK38L, LOC101928572, CISD3, CD44, TUBB8, VPS29, SP100, MZT1, WSCD1, DPP9, GTF2A2, ST6GALNAC1, HDIP1, PHACTR4, AFG2B, USP24, HMGN4, NAA25, PTMS, C1orf174, RABEP1, IRF6, RIPK2, ARHGAP12, CDC42BPA,
HPCAL1, CASP7, TTC27, ACYP2, SORCS2, NFKB2, MKRN2, MECP2, ARHGAP18, TYSND1, PRKAG1, HFE, GDAP2, CDC23, ANAPC7, DCTN3, NQO2, GEMIN6, GAPVD1, RAB9A, NAGK, HCK, TSHZ2, MTFR1L, PDXP,
HSPA13, CIZ1, NGRN, EGFR, RNF114, PNO1, EIF3C, PSMG3, TBC1D15, P3H1, PIP4K2B, GPR82, ARHGEF34P, MCTP1, TANC1, ACTA2, SIRT6, CIROZ, PRC1, MSL1, KIF1C, ZNF557, TXNIP, PGM1, FAM174B,
GDAP1, MMS19, DCTN4, C17orf75, PDCD2, HP1BP3, RILPL1, MSN, SCRN2, DYNC2H1, CHTF8, TJAP1, GOLGA3, IGF2BP2, DEDD2, ZC3H7A, IGF2BP3, ITGA6, ZZZ3, HSPB1, EED, FXR1, FAM184A, CAV1

Set: NCI-H2170
Link: https://cellmodelpassports.sanger.ac.uk/passports/SIDM00716
